GO term: homeostasis of number of cells within a tissue
Species: Macaca mulatta
Database: Gene Ontology annotations
Description: Any biological process involved in the maintenance of the steady-state number of cells within a population of cells in a tissue.
Identifier: GO:0048873
Parent terms: is a tissue homeostasis; is a homeostasis of number of cells
Child terms with annotated genes: regulation of cell proliferation involved in tissue homeostasis (1); regulation of apoptosis involved in tissue homeostasis (1)
Aspect: biological process
Evidence codes: IEA electronic annotation; ISS sequence or structural similarity

Genes annotated directly (4):
- F2R (coagulation factor II thrombin receptor): involved in, ISS
- NOTCH1 (notch receptor 1): involved in, IEA
- NXPE3 (neurexophilin and PC-esterase domain family member 3): involved in, IEA
- TUBA4A (tubulin alpha 4a): involved in, IEA

Further genes annotated to more specific terms (2):
- SOX9 (SRY-box transcription factor 9)
- XIAP (X-linked inhibitor of apoptosis)
